Disease: Pick's disease
Species: Drosophila melanogaster
Database: Alliance of Genome Resources disease annotations
Description: A frontotemporal dementia that is characterized by a spectrum of neuropsychiatric symptoms ranging from those that affect the patient's personality to those that cause a decline in cognitive function.
Identifier: DOID:11870
Synonyms: circumscribed lobar atrophy of the brain; circumscribed lobar brain atrophy; dementia in Pick's disease; dementia with lobar atrophy and neuronal cytoplasmic inclusions; Lobar Atrophy (Brain); Lobar Atrophy Of Brain
Parent terms: is a frontotemporal dementia
Evidence codes: IEA electronic annotation

Associated genes (12):
- Atf-2 (Activating transcription factor-2): marker via orthology, IEA based on ATF2 (Hsa)
- betaTub56D (beta-Tubulin at 56D): implicated via orthology, IEA based on TUB2 (Sce)
- betaTub60D (beta-Tubulin at 60D): implicated via orthology, IEA based on TUB2 (Sce)
- betaTub85D (beta-Tubulin at 85D): implicated via orthology, IEA based on TUB2 (Sce)
- betaTub97EF (beta-Tubulin at 97EF): implicated via orthology, IEA based on TUB2 (Sce)
- cocoon (cocoon): marker via orthology, IEA based on TARDBP (Hsa)
- CrebB (Cyclic-AMP response element binding protein B): marker via orthology, IEA based on CREB1 (Hsa)
- kay (kayak): marker via orthology, IEA based on FOS (Hsa)
- lic (licorne): implicated via orthology, IEA based on MAP2K6 (Hsa)
- Psn (Presenilin): implicated via orthology, IEA based on PSEN1 (Hsa)
- tau (tau): implicated, CEA (TI{TI}tau<hTau.1N4R-K369I>) PMID:35588988 | implicated via orthology, IEA based on MAPT (Hsa)
- TBPH (TAR DNA-binding protein-43 homolog): marker via orthology, IEA based on TARDBP (Hsa)
